# BL867 (ASH2L)

Organism: Homo sapiens
Source: Harmonizome dataset NURSA Protein Complexes
Set type: protein complex
Association: protein-protein complex associations by identification of protein in complex recovered using IP-MS
Measurement: protein complex by immuno-precipitation followed by mass spectrometry

Genes (36):
- TUBB2A (tubulin beta 2A class IIa)
- E2F7 (E2F transcription factor 7)
- RPL11 (ribosomal protein L11)
- TUBA1C (tubulin alpha 1c)
- DPY30 (dpy-30 histone methyltransferase complex regulatory subunit)
- PTMA (prothymosin alpha)
- ANAPC7 (anaphase promoting complex subunit 7)
- RBBP5 (RB binding protein 5, histone lysine methyltransferase complex subunit)
- CDC23 (cell division cycle 23)
- CDC16 (cell division cycle 16)
- TUBB6 (tubulin beta 6 class V)
- CDC27 (cell division cycle 27)
- TUBA3E (tubulin alpha 3e)
- WDR5 (WD repeat domain 5)
- EEF1A1 (eukaryotic translation elongation factor 1 alpha 1)
- TUBB (tubulin beta class I)
- ANAPC1 (anaphase promoting complex subunit 1)
- ANAPC2 (anaphase promoting complex subunit 2)
- HSPA5 (heat shock protein family A (Hsp70) member 5)
- DCD (dermcidin)
- FRMD8 (FERM domain containing 8)
- PTMS (parathymosin)
- TUBB4B (tubulin beta 4B class IVb)
- EEF1A2 (eukaryotic translation elongation factor 1 alpha 2)
- DDX39A (DExD-box helicase 39A)
- ACTG2 (actin gamma 2, smooth muscle)
- CSMD3 (CUB and Sushi multiple domains 3)
- H4C1 (H4 clustered histone 1)
- TGOLN2 (trans-golgi network protein 2)
- ANAPC16 (anaphase promoting complex subunit 16)
- ASH2L (ASH2 like, histone lysine methyltransferase complex subunit)
- CXXC1 (CXXC finger protein 1)
- BOD1L1 (biorientation of chromosomes in cell division 1 like 1)
- HSPA6 (heat shock protein family A (Hsp70) member 6)
- TOP2A (DNA topoisomerase II alpha)
- H2AC7 (H2A clustered histone 7)
